Metaphit
Homo sapiens, Probes & Drugs

Targets (15):
- GRIN2D (glutamate ionotropic receptor NMDA type subunit 2D): biochemical pActivity 6.27
- CYP1A2 (cytochrome P450 family 1 subfamily A member 2): biochemical pActivity 4.5
- TP53 (tumor protein p53): biochemical pActivity 4.5
- GRIN3A (glutamate ionotropic receptor NMDA type subunit 3A): biochemical pActivity 6.27
- CYP2D6 (cytochrome P450 family 2 subfamily D member 6 (gene/pseudogene)): biochemical pActivity 5.0
- LEF: biochemical pActivity 4.6
- GRIN2B (glutamate ionotropic receptor NMDA type subunit 2B): biochemical pActivity 6.27
- MEN1 (menin 1): biochemical pActivity 4.45
- GRIN1 (glutamate ionotropic receptor NMDA type subunit 1): biochemical pActivity 6.27
- GRIN2C (glutamate ionotropic receptor NMDA type subunit 2C): biochemical pActivity 6.27
- KMT2A (lysine methyltransferase 2A): biochemical pActivity 4.45
- CYP3A4 (cytochrome P450 family 3 subfamily A member 4): biochemical pActivity 4.8
- GRIN2A (glutamate ionotropic receptor NMDA type subunit 2A): biochemical pActivity 6.27
- GRIN3B (glutamate ionotropic receptor NMDA type subunit 3B): biochemical pActivity 6.27
- PRCP (prolylcarboxypeptidase): biochemical pActivity 7.8
